Organism: Mus musculus
Source: TFLink, small- and large-scale evidence

Targets (1458):
Cept1 Zfp236 Krit1 Acsf3 Slc6a19 Evi2a Ndufv3 Zkscan14 Prkcz Zfp622 Uqcc1 Rdh13 Tmem79 Tpm3 Nelfb Pard3 Stxbp5 Aar2 Apbb3 Mbnl3 Bin1 Cox20 Tmem186 Tbc1d9b Tsen54
Agtpbp1 Pdk1 Prop1 Clstn1 Kmt5a Slc39a7 Smad4 Trim63 Ccdc117 Ndufb7 Oxa1l Ift57 Stambpl1 Ccdc12 Acaca Adss1 Hmgxb4 Fam98b Pls3 Opa1 Rac1 Slco1a4 Tmem87a Rilp Rsrp1
Cdc14b Ttc7b Prkacb Strip1 Ndufa10 Dst Ncbp1 Commd5 Acer2 Ect2 Kidins220 Naa20 Zfp27 Lamtor2 Vwa5a Oaz1 Pik3r1 Rbm39 Poc1a Tars2 Psmd13 Slc2a4 Alkbh3 Arid4a Gm10722
Zfp62 Cfap184 Dip2a Card6 Comt Abhd18 Myo1b Stx6 Pdlim4 Atg7 Dclre1a Tnpo3 Vmn1r234 Eps15l1 Magoh St6galnac6 Ighv9-4 Ankrd23 A930003A15Rik Rhbg Aldh3b2 Ano1 Phc3 Acad11 Pafah2
Ung Coq5 Atp6v0a1 Mtor Cirbp Ccdc68 Efr3a L2hgdh Akap8 Tcirg1 Kcnj16 Naa35 Tmf1 Ddt Gm26596 Guca2a Zfpm1 Dnai7 Spata33 Slc25a16 Tuba1a Zscan2 2310061I04Rik Gm11168 Smg6
Ccser2 Grn Mtx3 Arap2 Ca13 Dot1l Tceanc Vegfb Tmem218 Park7 Otop1 Pdss1 Ndufs2 Smim8 Dedd2 Lims1 Tnni1 Evc Ndufa9 Slc29a1 Kpna3 Tdrd9 Nrf1 Hycc2 Btbd3
Cdt1 Bicc1 Pcdha8 Nfic Cyp19a1 Vegfa Pmm2 Mrps21 Zfp365 Ctdspl2 Calr3 Abl1 Arhgef2 Tfr2 Hspa8 Adamts3 Cfap69 Slc4a3 Sema4b Slc33a1 Commd1 Ndufa5 Gm10719 Pdhx Hmgb1
Or4c127 Dhx37 Lrba Zfp462 Cers2 Ciz1 Fam110b Slc35a5 Kif1b Trap1 Zdhhc7 Chrna1 Or8u9 Ube2o Zfp612 Spg7 Tkt Tor1aip1 Cyp11b2 Zcchc7 Fam161b Ppp2r5e Gpm6a Fdx1 Ccnjl
Cep104 Uqcrc1 Ndufaf4 Ttc8 Lyve1 Sgk2 Pgap4 Golga1 Plk2 Snap29 Bltp1 Tdrd3 Mitd1 Or4a71 Syngr2 Asb15 Ccdc127 Akap1 1700003H04Rik Diaph1 Hoxa3 Zfp706 Klk1b21 Akain1 Abcc8
Gdf9 Mphosph8 Wdr77 Gdf15 Spink4 Rbm17 Nap1l4 Trp53inp2 Rpl36 Txnrd1 Cib4 Scn1b Nmnat1 Lsm8 Tpra1 Myt1 Pnpla7 Gfm1 Ampd3 Oog3 Hpn Sptlc2 Dapk2 Uqcc6 Fxyd2
Prss23 Pld1 Caap1 Irgq Pde10a Gpr3 Tbkbp1 Mapk1ip1 Ndufs4 2700049A03Rik Cidea Znrf1 Gpatch2 Ift80 Bcs1l Pi4kb Sat1 Slmap Pcolce Aco2 Crocc Txnl4b Ubqln4 Slc22a4 Vmn1r232
Eif4ebp3 Timm21 Cox6c Anxa6 Midn Slc4a2 Hspa5 Tmem120b Ncoa6 Sema3b Ncor2 Drc10 Cluh Srpra Lrrc59 Atad3a Lrfn5 Emc4 Got2 Zfp202 Cdc42se1 Plxnd1 Klk6 Trim55 Ewsr1
Dhx38 Slc20a1 Or7g33 Fbp2 Mrpl30 Pradc1 D17H6S53E Septin14 Dnajb5 Ndufv1 Usp14 Pdcl3 Slc25a3 Amacr Speg P2ry2 Ffar4 Slc1a1 Mfn2 Atp4b Cenpa Gria2 Sumf2 Scn5a Tmem63c
Yju2 Vmn1r212 Wnk1 Plec Rap2c Crygs Nr0b2 Phf14 Krt4 Izumo3 Taf5l Rtkn Nol4l Dtd1 Ppp1r11 Afg2a Rrp15 Etfbkmt Fbxo11 Gpn3 Ric3 Gas7 Ghitm Slk Polr3h
Abca4 Tmem62 Tmem160 Slc38a10 Klhl22 Mapk8ip3 Syt7 Slc41a2 Gna11 Srebf2 Map2k2 Ap1b1 Tbc1d25 Tmc8 Cs Gtf3c3 Psma1 Adamtsl5 Or4c123 Nme1 Cflar Rxfp1 Thrap3 St7l Bub1b
Mbp Stard7 Egfl8 Tmem11 Gapvd1 Fbxo3 Amelx Alkbh6 Chka Shld2 Spaca3 Nav1 Cdk13 Crkl Ndufs7 Cenpe Or4c10b Gpr107 BB019430 Gm20390 Ccdc6 Tns3 Tnip1 Cdnf Tsku
Gm28308 Plin2 Dhrs9 Cda Med28 Gmnn Dhx32 Ppp2ca Atg5lrt Wars2 Eif2b4 Ptcd2 Podn H2-M9 Crip2 Sergef Sp1 Igkv14-130 Sucla2 Plekhg3 Zbtb20 H2ac21 Rpl3l Tomm5 Vmp1
Eif3d Kdm5a Pyy St3gal3 Oosp3 G6pc1 Or10q12 Gid4 Dcbld2 Irag2 Sh3bp5 Plekhh3 Ndufb8 Chtf8 Prodh Chchd2 Tesk2 Tmem161b Pkib Tmt1b Grsf1 Stxbp4 Mideas Mt1 Apbb2
Trmt2b Mpi Naca Zfp827 Uqcrfs1 Nosip Atp5mc2 Nfyc Ube3a Gigyf1 Il31ra Zfp629 Psg19 Pimreg Ndufc2 Apmap Kcnip4 Nmrk2 Dna2 Tmem150a Nop14 Bsg Ckmt2 Stard9 Eif1ad
Neurl4 Myh13 Ca2 Cltc Adm Commd1b Mtg1 Aars2 Dbt Samm50 Mettl23 Tmem234 Rap1gds1 Esrp1 Or11g26 Klhl32 Micos10 Hsp90b1 Dhx8 Ipcef1 Dlat Cep350 Uqcr10 B4galt7 Fabp3
Atp6ap2 Tspan9 Ttll11 Ercc1 Clk4 Tpk1 Tesl1 Itgb1bp2 4930558K02Rik Gnas Wwox Vwa8 Amy1 Ogt Or6c3 Baiap3 Tut4 Pdha2 Rin1 Perm1 Psma6 Aebp2 Il17a Uck2 Nr1i2
C4bp Mmp24 Cmc4 Herpud2 Pla2r1 Sqor Nup54 Abhd13 Atp5pf Phyhipl Ubac2 Zfp335 Usp43 Des Atxn2 Meis2 Shox2 Atp1a1 Ccdc174 Lzic Ptpn5 Ckmt1 Pip4k2b Tln1 Mrps18b
Gatd3a Cdc73 Glis3 Tprn Dnajc1 Emx2 Nrp1 Mcur1 Zfp148 Lnx1 Ubc Tbrg4 Ap1g1 Gtf3c6 Csn1s1 Fetub Ermp1 Rpap3 Slco4a1 Fam8a1 Rab21 Met Vps28 Bcorl1 Dynll2
Med16 Gpr68 Trmt61a Cmpk1 Hdhd5 Eif2b2 Letmd1 Mms19 Fry Fosl2 Glud1 Tspan3 Tmc6 Pipox Tbcel Dffb Uspl1 Cers5 Lgmn Slc35f4 Tusc2 Vdac1 Kansl3 Cped1 Lrp2bp
Dph3 Mpc1 Brms1 Trdmt1 St6gal1 Ganc Prss3b Dmac2 Bnc2 Eif3h Abcb8 Steap2 Prdx2 Poldip3 Golga5 Gm10720 Gas2l1 Eif4a2 Tfeb Prex1 Slc16a1 Hipk2 Ttc19 Zfp385b Tmco4
Smok2b Tnnc1 Cpeb4 Cerk Zfr2 Usp1 Tfrc Oplah Sec24a Eogt Fuz Kntc1 Gar1 Six1 Qrsl1 Tpst1 Uba5 Ibtk Zmat5 Ncbp2as2 Pnpla2 Map3k4 Hspa14 Ap5s1 Zcchc17
Pcsk4 Iqck Slc22a5 Ankrd2 Mettl28 Got1 Stub1 Cycs Rmdn1 Lonrf1 Calr Cav3 Etfa Slc25a34 Mcm10 Ankrd13a Pacrg Zfyve16 1700067P10Rik Ube3d Dusp1 Casp16 Herpud1 Cox7a1 Tnfrsf9
Wnt5b Jakmip1 Srl Ywhaq Kin Mtpap Stat3 Zcchc8 Pacsin2 Zmpste24 Gm10382 Wdr36 Greb1l Traj20 Mtx2 4930555F03Rik Mbd6 Frg2f1 Kdm1a Med26 Uqcc3 Tinagl1 Hagh Tnrc6c Lsp1
Ppp2r2c Nck1 Macroh2a1 Glra4 Selenom Gal3st1 Gpr158 Ptpa Trpm8 Vps37c Atp5pb Zfp142 Prcc Gde1 Igsf8 Asap1 Art1 Tmem97 Nupr1 Ecpas Ssbp2 Aurkb Mrpl38 Jmjd6 Slc19a2
Tfam Wdr17 Dpysl3 Esrra Lyrm4 Ccdc71 Stk4 Utp4 Fhad1 Slc25a26 Mettl9 Carmil1 Serpinb9c Alkbh7 Or5d45 Ss18l2 Pmf1 Hspb7 Zfp768 Ctso Atp5mc1 Adprm Dnm2 Tm6sf2 Cd82
Gpcpd1 Mkln1 Taf3 Ank1 Ythdc2 Npm2 Nek4 Ccdc121 Pik3cb Scfd2 Stradb Git2 3425401B19Rik Cp Hdhd3 Rnmt Spata9 Asns Lrrc36 Card19 Cep85 Myc Cela3b Cep135 Cacng8
Rps6ka3 Caprin1 Tpd52 Pygb Litaf Phf5a Lcn2 Kctd5 Bag3 Guf1 Ldlrap1 Atp5mg Iho1 Samd4 Atp5me Fam78a Pttg1ip Col27a1 Maip1 Ap5m1 Or4c3 Pla2g6 Tpr Cyb5r4 Tnni3
Mprip Mims1 Kyat3 Gemin5 Ermn Oxct1 Dgcr8 Ndufs8 Srek1ip1 Ciao3 Slc10a3 Mrps27 Pitpna Mindy3 Calu Ttc23 Msl3 Fndc3a Smim13 Abra Aip Tas2r114 Oxnad1 Skic2 Tex50
Nrbf2 Hspd1 Pgm2 2810408A11Rik Manf Acot13 Bbs10 Lrrc2 Sbsn Tmtc4 Parp11 Polr2e Abtb3 Bcl2l15 Gm5600 Mrln Schip1 Mfn1 Nit2 Ankrd40 Ddx60 Klhl30 Zfp691 Pidd1 Dipk2a
Zfp442 Clasp1 Hdac11 Tm7sf3 Clec4e Ttc41 Yju2b Smurf1 Rft1 Ucp1 Rhbdf2 Myod1 Mrpl19 Gm21028 Sectm1b Dnajc10 Traf3ip2 Tstd2 Vmn1r28 Slc25a39 Gm20708 Atp5f1c Urb2 Glb1l2 Cpt1b
Lhb Mageb18 Gnrhr Sgms1 Emc8 Aard Ndel1 Strbp Mpzl3 Tns1 Wdr25 Eif4enif1 Mrpl20 Rusc2 Fnip2 Shmt1 R3hdm2 Fam181a Crybg2 Isy1 Tm4sf20 Ppara Tmem70 Ky Sys1
Raly Abhd10 Zfp383 Impa2 Atp5po Lasp1 Timm13 Nfe2l1 Nae1 Borcs6 Rbms1 Nceh1 Spink14 Cnnm3 Psg16 Ddx56 Ppp1r10 Gm20715 Flad1 Tet2 Sacm1l Zmynd8 Calcrl Banf1 Eef1akmt1
Mob4 Or7a39 Prdx1 Slc25a33 Thumpd3 Sirt6 Odr4 Pcyox1 Cdk15 Pigt Faf1 Afg1l Mllt11 Gm11939 Dedd Pitpnm3 Pgls Lrig1 Glra1 Rreb1 Srsf4 Adss2 Ythdf3 Casq2 Pop1
Nampt Katnip Srxn1 Ighv1-11 Pex3 Gpi1 Cenpu Cobll1 Pold3 Ppp1cb Sirpd Mad2l1 Evi5 Resf1 Cox4i1 Myl4 Rsbn1l Pde4d Slc6a6 Scrt1 Aspa Cep131 Wdr62 Rttn Gtf2ird1
Sphk1 Fam13a Or14c40 Tsc22d3 Slc23a2 Frmpd1 Morc3 Pigc Gpr146 Uqcrq Ap4e1 Foxj3 Mgme1 Hpdl Gprc5a Cdkl3 Plpp2 Fars2 Abca12 Git1 Card10 Slc30a7 Cdc42bpg Spata17 Galc
Zdhhc17 Tbc1d32 Fbxo30 Tor3a Atp5f1b Hspe1 Copb2 Cdk5 Acadm Stimate Klk1b22 Txnrd2 Smad3 Ndufs3 Ccdc62 Gabpa Tomm70a Rnf11 Timm10 Arhgap22 Nelfe Tefm Usp3 Desi2 Grwd1
Rpl41 Senp3 Neu1 Zfp850 Col7a1 Celf6 Tdp2 Hdgfl1 Tspan13 Lbh Or14j9 Spp1 Plscr2 Smarcb1 Mdc1 Cul4b Ppm1l Psmc3ip Rnaseh2a Tmco6 Cbfa2t2 Foxn3 Tmc5 Cux2 Tmem43
Pop4 Il15ra Kyat1 Slc38a1 Emc7 Cox17 Nisch Or10g1 Rptor P2rx4 Exoc3 Zcchc4 Gm37988 Birc6 Ago4 Fahd1 Kpnb1 Cachd1 Rbm10 Tra2b Ogdh Ehd4 Tmbim1 Akr1b7 Pex12
Utp25 Banp Hnf4a AA986860 Apoa4 Ankrd9 Atf1 Emp1 Rbm20 Piezo1 Trib1 Lypla1 Clcnkb Pitx3 Derpc Rbpms2 Map1a Twf2 Mrpl41 Dok7 Fcna Acot5 Tfb1m Rps14 Prl8a8
Ifi27 Orai1 Ppp2r2d Mrpl39 Bmf Xirp1 Kmt2e Ip6k3 Pabir1 Ptf1a Rxrb Rasl10b Hs6st1 Echs1 Atad5 Mtfp1 Snx3 Zfp526 Slc25a5 Eif3l Uck1 Dhx34 Galt Nabp1 Ap2b1
Ugt2b34 Tcf3 Rdh9 Sgsm1 Lrrc8e Rnf14 Riok3 Mrps15 Gpbp1l1 Wdpcp Gtpbp4 Cog1 Mbtps2 Eif3i Atg3 Rnf123 Pigw Tmem184a Gars1 Me3 Larp1b Cdc42ep2 Ptrh2 BC025920 Atp5f1a
Rb1cc1 Slc36a1 Upp1 Ubash3a Tpm2 Mospd3 Mcph1 Ezh1 Herc1 Bcl2 Thsd4 Usp37 Slc25a4 Sp3 Adprhl1 Itsn1 H13 Map2k3 Slc12a5 Ttc22 Mrpl33 Parp2 Nexn 1810049J17Rik Coro7
Ndufb10 Idh3b Ppp3ca Swi5 Atp5mc3 Rtn4rl1 Ago3 Lig4 Ndufb5 Atp6v1b2 Caprin2 Gm27021 Dennd4b Tfb2m Chd7 Zc3h7a Cnot9 Rbck1 Wnt7b Numb Muc20 Osbpl1a Lrp2 Pcdhb20 Wdr11
Knop1 Psmb11 Trappc11 Sirt3 Tcaf1 Etl4 Gm37240 Eif4e2 Pdgfc Pacsin3 Mpv17l2 Ap5b1 Inpp5j Cfap91 Gpr35 Mettl25 Nlrc3 Retreg1 Dmpk Adamts14 Il1a Spry2 Eef1a1 Ptpro Zcchc13
Gcc2 Crlf3 Nat8f4 Ndufb2 Ldhb Gabarapl1 Rabggtb Klhl21 Ppp1r27 Tex53 Rev1 Ppp1r16a Zfp36 Clec2d Coxfa4 Zfp532 Prss46 Mars1 Mbnl1 Nudcd3 Ptgr2 Ncbp2 Slc25a35 Muc3a Il23a
Slc20a2 Xpnpep1 Atg5 Parl Rgs17 Tchhl1 Arhgef18 Dhx30 Drg2 Dap3 Rpl27a Sigmar1 Bcar3 Tpd52l2 Srgap3 Inpp4b Phf20 Tomm40l Rrm2 Pou5f1 Cpap Trp53rkb Cox6b1 Scyl1 Zfr
Hnrnph1 Iscu Ptprc Arid5a Pax4 Ptbp3 Hnrnpl Gm10715 Trak2 Jam2 Atf2 Spaca4 Uqcrc2 Tab1 Cemip2 Wars1 Stard10 Cacna1g Get1 Capns1 Fscn1 Plcxd2 Tuba1c Zfp382 Ankle2
Rbbp6 Ssr4 Gpt Syne2 Nucks1 Abcb7 Rfc4 Marchf8 Adck1 Fancc Zfp1006 Bcl2l12 Ighv1-12 Septin6 Marchf7 Mecom Timm9 Foxf2 Ccnd2 Fra10ac1 Ccnt2 Cox5a Tbx15 Tnnt3 Slc35a4
Krtap28-10 1600014C23Rik Ppp2r3d Il33 Slc16a11 Taco1 Fzd5 Plekha8 Vapa Tlcd1 Ajuba Ubl4a Aaas Zfyve9 Slc9a8 Lrrc41 Slc25a29 Fam234b Cab39 Yy2 U2surp Cwf19l1 Synpo Lzts2 Tmem130
Hnrnpf Nudt8 Phyh Myo1c Ttc39b Gss Mitf Trim41 Tyw5 Clcn7 Chchd3 Manba Igbp1b Fam53b Alkbh8 Cdc123 Samhd1 Fastkd1 Rsad1 Il1rapl1 Srrm3 Shb Mia2 Rtn4ip1 Ak1
Fam133b Utrn Ube2i Fth1 Cfh Senp1 Gadd45b Gm10717 Styx Coq10b Mgat2 Dnajc15 Or4d11 Tle6 Exoc5 Gm21738 Tatdn1 Epha2 Capn15 Dph5 Or51a24 Nudt5 Myh2 Bcl2l1 Bod1l
Cand1 Senp5 Kbtbd4 Sh3bgr B930094E09Rik Mrpl1 Palld Flii Hnrnph3 Ddit3 Rsph3a Lgals1 Pan2 Fbxo5 Pigo Alas1 Eno1 Lztr1 Snx17 Slc7a4 Slc16a2 Or2t35 Rrn3 Fam162a Atp1b1
Gimap6 Hamp Ndufab1 Gapdh Repin1 Ctss Dlgap4 Nktr Ccne1 Zmiz2 Stk11 Myoz2 Lmbrd1 Srrm4 Arl5b Zfp248 Aldh1l2 Sco1 Spag1 Nfatc2 Smyd2 Irf3 Fem1b Zfp672 Gh
Ctnna2 Klhl41 Sra1 Sec24b Ubqln2 Tcf4 Lin9 Txn2

Transcription factor: Ppargc1a (peroxisome proliferative activated receptor, gamma, coactivator 1 alpha)
